decreased size of the pancreas
Xenopus laevis, Xenbase phenotype annotations

An abnormal reduction in the size of the pancreas.

Identifier: XPO:0103356
Synonyms: abnormally small pancreas

Genes whose perturbation gives this phenotype (1):
- ptf1a.L (pancreas associated transcription factor 1a L homeolog): morpholino injection PMID:16751182
